Set: Fatty Acid Biosynthesis WP568
Species: Drosophila melanogaster
Database: FlyEnrichr library WikiPathways 2018
Set type: genes taking part in a curated pathway

Genes (12):
ACC, AcCoAS, Acsl, ATPCL, CG16935, CG3961, CG6984, CG9577, Echs1, FASN1, PCB, yip2
